Organism: Schizosaccharomyces pombe
Source: Gene Ontology annotations
Aspect: molecular function
Evidence codes: IBA biological aspect of ancestor; IDA direct assay; IEA electronic annotation

Genes annotated directly (1):
- ade8 (adenylosuccinate lyase Ade8): enables, IDA PMID:8346915; IBA; IEA

GO term: (S)-2-(5-amino-1-(5-phospho-D-ribosyl)imidazole-4-carboxamido) succinate lyase (fumarate-forming) activity
Catalysis of the reaction: (S)-2-(5-amino-1-(5-phospho-D-ribosyl)imidazole-4-carboxamido)succinate = fumarate + 5-amino-1-(5-phospho-D-ribosyl)imidazole-4-carboxamide.
Identifier: GO:0070626
Parent terms: is a amidine-lyase activity
